Relations of Homo sapiens ALKBH6 in MSigDB transcription factor motif sets, through Pathway Commons

ALKBH6 has its expression controlled by EBF2; ESR1; ETS2; GATA3; HSF1; HSF2; IRF7; OR5I1; PAX2; POU3F2; STAT3; ZIC2.